Compound: SULFATHIAZOLE
Species: Homo sapiens
Database: Probes & Drugs

Targets (9):
- FOLP: inhibitor; drug target
- ADRA1A (adrenoceptor alpha 1A): biochemical pActivity 5.29
- KDM4E (lysine demethylase 4E): biochemical pActivity 4.4
- ALDH1A1 (aldehyde dehydrogenase 1 family member A1): biochemical pActivity 4.4
- SLC6A4 (solute carrier family 6 member 4): biochemical pActivity 5.58
- EDNRA (endothelin receptor type A): biochemical pActivity 4.16; cellular pActivity 4.16
- PRMT6 (protein arginine methyltransferase 6): cellular pActivity 3.37
- LASR: biochemical pActivity 5.05
- LMNA (lamin A/C): biochemical pActivity 4.45
